Gene list: 11739862-Table4
Species: Homo sapiens
Database: Harmonizome dataset GeneSigDB Published Gene Signatures
Study: PMID:11739862
Link: http://genesigdb.org/genesigdb/signaturedetail.jsp?signatureId=11739862-Table4
Set type: PubMedID
Association: gene-PubMedID associations by PubMedID of publication reporting gene signature
Measurement: association by data aggregation

Genes (13):
CYP3A5, NR2C1, SCP2, APOC3, RHPN1, PRLR, APOA4, KIF5A, PSMD10, PAK2, FABP1, EPHX2, APOBEC1
